CISATRACURIUM
Homo sapiens, Probes & Drugs

Targets (19):
- CHRNA7 (cholinergic receptor nicotinic alpha 7 subunit): antagonist
- CHRNA6 (cholinergic receptor nicotinic alpha 6 subunit): antagonist
- CHRNB1 (cholinergic receptor nicotinic beta 1 subunit): antagonist; drug target
- CHRNB4 (cholinergic receptor nicotinic beta 4 subunit): antagonist
- CHRNE (cholinergic receptor nicotinic epsilon subunit): antagonist; drug target
- CHRNA5 (cholinergic receptor nicotinic alpha 5 subunit): antagonist
- CHRNA1 (cholinergic receptor nicotinic alpha 1 subunit): antagonist
- CHRNA3 (cholinergic receptor nicotinic alpha 3 subunit): antagonist
- CHRNA10 (cholinergic receptor nicotinic alpha 10 subunit): antagonist
- CYP3A4 (cytochrome P450 family 3 subfamily A member 4): biochemical pActivity 5.0
- CHRNB3 (cholinergic receptor nicotinic beta 3 subunit): antagonist
- CHRNA9 (cholinergic receptor nicotinic alpha 9 subunit): antagonist
- CHRNG (cholinergic receptor nicotinic gamma subunit): antagonist; drug target
- CHRNA4 (cholinergic receptor nicotinic alpha 4 subunit): antagonist
- LMNA (lamin A/C): biochemical pActivity 6.9
- CHRNB2 (cholinergic receptor nicotinic beta 2 subunit): antagonist
- CHRND (cholinergic receptor nicotinic delta subunit): antagonist; drug target
- CHRM2 (cholinergic receptor muscarinic 2): antagonist
- CHRNA2 (cholinergic receptor nicotinic alpha 2 subunit): antagonist
